Disease: intracranial berry aneurysm 12
Species: Rattus norvegicus
Database: Rat Genome Database disease ontology annotations
Description: An intracranial berry aneurysm that is characterized by rupture of an intracranial aneurysm, an outpouching or sac-like widening of a cerebral artery, leads to a subarachnoid hemorrhage, a sudden-onset disease that can lead to severe disability and death and that has material basis in heterozygous mutation in the THSD1 gene on chromosome 13q14.
Identifier: DOID:0080975
Synonyms: ANIB12
Parent terms: is a intracranial berry aneurysm
Evidence codes: ISO sequence orthology

Genes annotated directly (1):
- Thsd1 (thrombospondin type 1 domain containing 1): ISO from OMIM; ISO from ClinVar PMID:25741868
